Phenotype: dispersed actin cortical patch localization during mitotic interphase
Species: Schizosaccharomyces pombe
Database: PomBase single-locus phenotype annotations
Description: A physical cellular phenotype observed in the vegetative growth phase of the life cycle in which actin cortical patches are localized throughout the cell cortex (rather than concentrated at the cell ends as in wild type cells) during interphase of the mitotic cell cycle.
Identifier: FYPO:0002297
Synonyms: delocalised actin cortical patches during mitotic interphase; delocalized actin cortical patches during mitotic interphase; dispersed actin cortical patch localisation during mitotic interphase; dispersed actin cortical patch localization during mitotic interphase during vegetative growth; dispersed actin patch localization during mitotic interphase; dispersed F-actin patch localization during mitotic interphase
Parent terms: is a dispersed actin cortical patch localization during vegetative growth

Genes whose perturbation gives this phenotype (6):
- cdc3 (profilin): cdc3-313 (unknown, Not assayed or wild type, microscopy) PMID:8834798
- cdc8 (tropomyosin): cdc8-382 (unknown, Not assayed or wild type, microscopy) PMID:8834798
- end4 (clathrin adaptor End4): end4delta (deletion, microscopy) PMID:15827087
- pps1 (CDP-diacylglycerol-serine O-phosphatidyltransferase Pps1): pps1delta (deletion, Immunolocalization experiment data) PMID:27852900
- rho2 (Rho family GTPase Rho2): rho2+ (wild_type, Overexpression, microscopy) PMID:9405296; rho2-G17V (amino_acid_mutation, Not assayed or wild type, microscopy) PMID:9405296
- sts5 (Dis3L2-like 3'-5'-exoribonuclease): sts5-7 (unknown, Not assayed or wild type, microscopy) PMID:8886983
